Organism: Homo sapiens
Source: Enrichr library DisGeNET
Set type: genes associated with a disease
Resource: https://www.disgenet.org

Genes (10):
PRPH2 BLOC1S1-RDH5 RDH5 RPE65 ERG RHO RDH12 MFRP RLBP1 KCNMA1

Gene set: Fundus Albipunctatus
